PMC10913870-pr3c00632_si_001.pdf-122-ZHX1_ZHX1
Homo sapiens, Harmonizome dataset Rummagene Transcription Factor Associations 2026

Study: PMC10913870
Set type: transcription factor
Association: gene-transcription factor associations from automated text-mining of biomedical literature
Measurement: association by text-mining

Genes (33):
LIMD1, LACTB, ASDURF, ATF6, UGGT2, NOLC1, PNPLA2, YIF1A, EPCAM, IARS2, NCK2, SNAP23, SUMO1, NBAS, GLCE, NAPA, LRPPRC, ZMYM1, LSM3, INTS13, APEH, COX11, AGO1, EXOC6B, LARP4B,
UBA3, NLE1, CSTF1, MET, SHROOM2, LDHB, RBM47, DPP4
